Structure: CEPsoVR
Species: Caenorhabditis elegans
Database: WormBase anatomy annotations
Description: Cephalic socket
Identifier: WBbt:0004917
Parent terms: is a CEP socket cell; part of anterior ganglion (post); part of cephalic sensillum ventral right

Genes expressed here (5):
- inx-12 (Innexin-12): WBPaper00034741 | enriched, WBPaper00061340
- nhr-67 (Nuclear hormone receptor family member nhr-67): WBPaper00035106
- mls-2 (Homeobox protein mls-2): WBPaper00041013 | enriched, WBPaper00061340
- inx-5 (Innexin-5): WBPaper00034741
- inx-13 (Innexin): WBPaper00034741

Genes expressed here: enriched, WBPaper00061340 (298):
abcx-1, C26B9.2, lpr-1, vab-9, ztf-30, K01B6.4, lpr-6, W03G11.4, gly-3, T19D12.6, lpr-3, F34H10.3, Y50E8A.1, C13G3.1, hhat-2, C14A4.13, C01C10.2, unc-23, rhgf-2, mbtr-1, magu-4, col-177, C09F12.2, F57G12.2, dap-1,
T23B3.2, R08A2.5, R07B1.5, F26A1.3, ZC412.10, cutl-25, atat-2, E02C12.11, hil-7, Y48G1A.2, T24B8.4, rabr-1, cutl-28, T10C6.7, gtnt-51, hgap-2, T04G9.4, col-89, F33A8.7, mfb-1, Y51H7C.8, C38C3.6, C09F5.1, slt-1, igcm-1,
abch-1, cutl-21, clc-6, sel-7, daf-42, F58E6.11, Y22D7AL.6, cutl-17, hrg-1, Y57E12AR.1, cutl-22, nhr-91, dbd-14, Y40A1A.3, hot-7, kup-1, F26F12.3, clc-8, ZC443.1, F26A1.8, Y43F4A.1, hog-1, T13C2.2, lin-26, cutl-9,
fkh-9, K03H9.3, lec-4, hpo-36, hot-6, C11H1.9, nhr-49, nhr-62, F13G3.7, R12C12.5, F09C6.12, fbxb-101, srlf-31, spsb-1, F09C6.11, sdz-38, F49E10.4, bed-3, pat-12, M60.4, ugt-59, ZC84.7, col-155, ceh-30, acs-3,
nhr-201, F36A2.10, F26A1.9, col-68, che-14, cutl-26, pugs-2, col-113, R08C7.1, gtnt-38, clc-5, lron-15, lgc-27, mex-3, ZC449.5, fbxa-220, blmp-1, nhr-23, C34C12.6, C48E7.7, F55C10.5, uig-1, clc-7, gpx-5, flcn-1,
madf-1, K08F8.7, lpr-5, hsp-43, unc-83, pqn-83, F33D4.6, clc-2, F56B3.2, snf-1, str-148, F32D8.3, T08B2.12, lgl-1, F47D12.6, C01B10.11, plx-2, ptr-15, R04B3.1, col-186, C49H3.16, obr-2, F21G4.1, hum-2, F33G12.6,
F55D12.1, mua-3, F57F5.3, mam-5, mapk-15, C06E4.2, mboa-1, atn-1, C11E4.6, ttc-39B, cutl-24, perm-5, oac-46, srx-76, dpy-31, mab-31, cutl-20, F59E11.7, Y38H6C.16, C08G9.2, K12G11.6, Y47D9A.1, phlp-2, glam-5, cepr-104.2,
dnj-24, ptr-2, col-154, fbxb-75, ceh-43, C37E2.2, T01B10.5, gly-6, col-105, lim-7, F13D11.4, sox-3, ccch-1, Y54G2A.11, ptr-10, Y38H6C.15, C05D9.4, col-88, F54C8.6, vab-3, F32A5.4, kal-1, ptr-11, K02E10.6, F38G1.3,
clec-266, D1046.16, pbo-5, nhr-11, coel-1, F49C5.12, egl-18, H10E21.5, gur-3, ltd-1, hot-4, nex-3, del-6, F54D12.2, F46G11.2, rig-4, spi-1, F16F9.4, kcc-2, R05G6.10, grh-1, cdh-8, T10B5.10, T19D12.3, R07B1.6,
T14B4.5, R09A8.5, asm-2, Y38H6A.5, aqp-2, ceh-31, C14A11.9, ugt-58, fbxb-74, F46C3.2, otpl-1, pac-1, srg-23, peb-1, F59F5.7, F49H12.3, M03F4.6, jud-4, fbxo-11.2, Y32G9B.1, grd-16, C09G1.4, F20G2.3, gfi-2, mam-8,
bus-18, ZK896.5, atf-8, grl-18, hhat-1, clp-10, tth-1, flp-15, C11H1.7, nssp-35, col-33, C07F11.2, T07F12.1, lact-2, T19C4.5, C49C3.15, lfi-1, elt-6, K01A2.5, C29E4.15, F10G8.2, dhs-16, F59B10.5, cutl-8, ctg-1,
col-56, nssp-91, M110.8, F48C5.2, C17G1.5, lin-48, eak-6, fkb-7, strm-1, col-14, nhr-183, ptr-22, fmo-4, ZK546.2, pugs-4, lpr-4, zmp-5, cnc-10, elf-1, nape-2, F13H10.6, dhs-27, T01C8.2
